Organism: Mus musculus
Source: miEAA, TransmiR Transcription factors precursor

microRNAs (139):
- mmu-mir-3094
- mmu-mir-12186
- mmu-mir-30d
- mmu-mir-331
- mmu-mir-146b
- mmu-mir-1956
- mmu-mir-23b
- mmu-mir-7680
- mmu-mir-1931
- mmu-mir-6904
- mmu-mir-181a-1
- mmu-mir-1938
- mmu-mir-106b
- mmu-mir-6922
- mmu-mir-8115
- mmu-mir-6975
- mmu-mir-25
- mmu-mir-6963
- mmu-mir-7038
- mmu-mir-7048
- mmu-mir-339
- mmu-mir-15a
- mmu-mir-1893
- mmu-mir-5625
- mmu-mir-324
- mmu-mir-27b
- mmu-mir-7073
- mmu-mir-3084-2
- mmu-mir-338
- mmu-mir-5615-1
- mmu-mir-16-1
- mmu-mir-5113
- mmu-mir-7669
- mmu-mir-186
- mmu-mir-3473e
- mmu-mir-7078
- mmu-mir-7a-1
- mmu-mir-93
- mmu-mir-1894
- mmu-let-7i
- mmu-mir-5627
- mmu-mir-3083b
- mmu-mir-1192
- mmu-mir-298
- mmu-mir-3092
- mmu-mir-1929
- mmu-mir-7654
- mmu-mir-148b
- mmu-mir-1970c
- mmu-mir-3535
- mmu-let-7c-1
- mmu-mir-3088
- mmu-mir-5107
- mmu-mir-6913
- mmu-mir-5100
- mmu-mir-6994
- mmu-mir-6938
- mmu-mir-12197
- mmu-mir-3100
- mmu-mir-762
- mmu-mir-148a
- mmu-mir-6979
- mmu-mir-7660
- mmu-mir-1231
- mmu-mir-6998
- mmu-mir-1966
- mmu-mir-877
- mmu-mir-6977
- mmu-mir-3960
- mmu-mir-7688
- mmu-mir-181b-1
- mmu-mir-361
- mmu-mir-5121
- mmu-mir-3098
- mmu-mir-7077
- mmu-mir-664
- mmu-mir-103-1
- mmu-mir-3064
- mmu-mir-125b-2
- mmu-mir-6908
- mmu-mir-6910
- mmu-mir-6921
- mmu-mir-1291
- mmu-mir-3109
- mmu-mir-7088
- mmu-mir-2861
- mmu-mir-1983
- mmu-mir-5619
- mmu-mir-671
- mmu-mir-139
- mmu-mir-7085
- mmu-mir-1930
- mmu-mir-142a
- mmu-mir-7663
- mmu-mir-6236
- mmu-mir-12180
- mmu-mir-140
- mmu-mir-1947
- mmu-mir-7054
- mmu-mir-296
- mmu-mir-7093
- mmu-mir-3082
- mmu-mir-7092
- mmu-mir-320
- mmu-mir-24-1
- mmu-mir-7042
- mmu-mir-1981
- mmu-mir-126a
- mmu-mir-6418
- mmu-mir-7089
- mmu-mir-12201
- mmu-mir-6926
- mmu-mir-12188
- mmu-mir-12193
- mmu-mir-6920
- mmu-mir-7671
- mmu-mir-6935
- mmu-mir-7212
- mmu-mir-22
- mmu-mir-8094
- mmu-mir-5128
- mmu-mir-145a
- mmu-mir-761
- mmu-mir-484
- mmu-mir-3473d
- mmu-mir-8101
- mmu-mir-6911
- mmu-mir-7005
- mmu-mir-143
- mmu-mir-6769b
- mmu-mir-6954
- mmu-mir-707
- mmu-mir-7009
- mmu-mir-1950
- mmu-mir-101c
- mmu-mir-615
- mmu-mir-99a
- mmu-mir-3097
- mmu-mir-7059

microRNA set: Usf1
